Organism: Candida albicans SC5314
Source: Candida Genome Database phenotype annotations

Genes whose perturbation gives this phenotype (15):
- ATP16 (F1F0 ATP synthase subunit delta): reduction of function, homozygous diploid, classical genetics, phosphorylation of purified Pfk1p is strongly reduced PMID:34654833
- CRZ1 (DNA-binding transcription factor): null, homozygous diploid, classical genetics, pH 4, 0.2 M CaCl2, fails to show induced glycosylation of Phr1p in response to acid or calcium PMID:37723578
- HAP43 (Hap43p): reduction of function, heterozygous diploid, classical genetics, mutation of critical phosphorylation sites leads to stabilization of the protein PMID:37227051
- HOG1 (mitogen-activated protein kinase): null, homozygous diploid, classical genetics, defect in phosphorylation of Mkc1p in response to calcium, sorbitol or glycerol; increased phosphory PMID:16079350
- KCS1 (inositol polyphosphate kinase): null, homozygous diploid, classical genetics PMID:37913846
- PKC1 (protein kinase C): null, homozygous diploid, classical genetics, defect in phosphorylation of Mkc1p in response to selective osmotic (hyper- or hypo-) or oxidative s PMID:16079350
- PMT1 (dolichyl-phosphate-mannose-protein mannosyltransferase): null, homozygous diploid, classical genetics PMID:9694829
- SET1 (histone methyltransferase): reduction of function, homozygous diploid, classical genetics, increased acetylation, decreased methylation of H3K4 PMID:40626552; null, homozygous diploid, classical genetics PMID:40626552
- SMF13: null, homozygous diploid, classical genetics, mutant shows decrease in cell surface phosphomannan PMID:37363924
- SNF7 (ESCRT-III subunit protein): null, homozygous diploid, classical genetics, defective for RIM8-HA-processing PMID:22427429
- VPS20 (ESCRT-III subunit protein): null, homozygous diploid, classical genetics, defective for RIM8-HA-processing PMID:22427429
- VPS22 (ESCRT-II subunit protein): null, homozygous diploid, classical genetics, defective for RIM8-HA-processing PMID:22427429
- VPS36 (ESCRT-II subunit protein): null, homozygous diploid, classical genetics, defective for RIM8-HA-processing PMID:22427429
- VPS4 (AAA family ATPase): null, homozygous diploid, classical genetics, defective for RIM8-HA-processing PMID:22427429
- YAK1 (serine/threonine protein kinase): null, homozygous diploid, classical genetics, Flo8p is overphosphorylated in the mutant PMID:38015416

Phenotype: protein/peptide modification: abnormal
The covalent modification of a specified protein.
